# hlh-1 (Myoblast determination protein 1 homolog) (part 2 of 4)

Organism: Caenorhabditis elegans
Source: TF2DNA, genes with a predicted binding site upstream

Predicted targets, continued:
F12A10.8, F12D9.2, F12F6.1, F12F6.17, F12F6.2, F12F6.8, F13A2.1, F13A2.2, F13A2.3, F13A2.4, F13A2.5, F13A2.6, F13A2.9, F13A7.11, F13B12.3, F13B12.6, F13B6.1, F13B9.2, F13C5.5, F13D11.3, F13D12.10, F13D12.3, F13D12.8, F13E6.2, F13E9.11,
F13E9.13, F13E9.16, F13E9.19, F13E9.5, F13E9.9, F13G3.10, F13G3.12, F13H10.5, F13H10.6, F13H6.4, F13H8.11, F13H8.3, F13H8.8, F14B4.1, F14B6.4, F14B6.6, F14B8.4, F14B8.5, F14B8.6, F14D2.5, F14D7.1, F14D7.12, F14D7.18, F14D7.2, F14D7.3,
F14D7.9, F14E5.2, F14F3.5, F14F7.7, F14F8.14, F14F8.8, F14F8.9, F14F9.2, F14F9.5, F14F9.6, F14F9.8, F14H12.17, F14H12.3, F14H12.6, F14H12.8, F14H3.12, F14H3.5, F15A4.5, F15B9.10, F15B9.8, F15D3.4, F15D3.5, F15D4.6, F15E6.10, F15E6.5,
F15E6.9, F15G9.1, F15G9.2, F15G9.6, F15H10.10, F15H10.12, F15H10.9, F16B12.4, F16B12.6, F16B4.3, F16B4.5, F16C3.1, F16C3.2, F16F9.1, F16F9.3, F16G10.1, F16G10.10, F16G10.11, F16G10.13, F16G10.14, F16G10.15, F16G10.2, F16G10.6, F16G10.8, F16G10.9,
F16H6.4, F16H6.5, F16H6.7, F16H6.8, F16H6.9, F17A2.13, F17A2.4, F17A9.4, F17A9.5, F17B5.4, F17C11.11, F17C11.6, F17C8.3, F17C8.6, F17C8.7, F17E5.2, F17E9.2, F17E9.5, F17H10.4, F18A1.7, F18A11.2, F18A11.5, F18A12.7, F18C5.10, F18E3.10,
F18E3.11, F18E9.3, F18E9.4, F18E9.7, F18G5.6, F18H3.1, F19B10.1, F19B10.10, F19B10.13, F19B10.2, F19B10.4, F19B10.5, F19B6.1, F19C6.4, F19C6.5, F19C7.3, F19C7.4, F19C7.5, F19C7.6, F19D8.2, F19F10.8, F19G12.8, F19H6.5, F19H6.6, F20A1.6,
F20A1.8, F20B6.4, F20B6.6, F20B6.7, F20C5.6, F20D1.3, F20D6.1, F20D6.11, F20D6.5, F20D6.9, F20E11.17, F20E11.18, F20E11.7, F20G2.1, F20G2.2, F20G2.3, F20G2.5, F21A3.11, F21A3.3, F21A3.4, F21A9.2, F21C10.10, F21C10.11, F21C10.4, F21C10.7,
F21C10.9, F21C3.7, F21D12.2, F21D5.5, F21D5.6, F21D5.9, F21D9.1, F21D9.2, F21D9.3, F21E9.6, F21F3.2, F21F3.6, F21G4.1, F21G4.5, F21H12.2, F21H7.12, F21H7.3, F21H7.5, F22B3.7, F22B5.4, F22B5.5, F22B7.9, F22B8.3, F22D3.4, F22D3.5,
F22D6.9, F22E12.1, F22E5.12, F22E5.13, F22E5.2, F22E5.20, F22F1.3, F22G12.3, F22G12.4, F22G12.8, F22H10.1, F22H10.2, F22H10.3, F23A7.1, F23A7.4, F23A7.5, F23A7.8, F23B12.1, F23B12.4, F23B12.7, F23B2.10, F23C8.1, F23D12.1, F23D12.10, F23D12.11,
F23D12.4, F23D12.7, F23D12.8, F23F1.2, F23F1.6, F23F12.3, F23G4.1, F23H11.2, F23H12.3, F23H12.7, F25B3.2, F25B4.4, F25B4.7, F25B4.8, F25B5.5, F25B5.6, F25D1.5, F25E2.2, F25E5.2, F25G6.8, F25H2.4, F25H5.10, F25H5.2, F25H8.2, F25H9.7,
F26A1.4, F26A3.5, F26B1.1, F26B1.5, F26B1.8, F26D11.1, F26D11.4, F26D2.3, F26E4.3, F26F12.4, F26F12.5, F26F12.8, F26F2.1, F26F2.10, F26F2.11, F26F2.3, F26F2.5, F26F2.7, F26F2.8, F26F4.12, F26F4.2, F26F4.8, F26G1.10, F26G1.3, F27B3.5,
F27B3.6, F27B3.7, F27C1.1, F27C1.13, F27C1.3, F27C8.3, F27D4.4, F27D4.8, F27E5.3, F27E5.5, F27E5.7, F28A10.1, F28A10.10, F28A10.2, F28A10.5, F28A10.8, F28B1.3, F28B1.5, F28B3.1, F28B3.10, F28B3.6, F28B4.1, F28B4.4, F28C1.3, F28C10.4,
F28D1.6, F28D9.4, F28E10.1, F28F5.6, F28G4.4, F28H1.4, F28H6.4, F28H6.8, F28H7.3, F29A7.4, F29A7.6, F29A7.8, F29B9.11, F29B9.5, F29B9.8, F29D10.1, F29G6.1, F29G9.1, F30A10.11, F30A10.13, F30A10.14, F30A10.15, F30A10.2, F30F8.1, F30F8.10,
F30H5.3, F31A3.5, F31B12.4, F31C3.6, F31D4.2, F31D5.2, F31D5.6, F31E3.12, F31E3.2, F31E8.1, F31E8.4, F31F4.1, F31F4.11, F31F6.1, F31F6.2, F31F6.3, F31F7.1, F31F7.2, F31F7.3, F32A11.1, F32A7.8, F32B4.1, F32B4.2, F32B4.5, F32B4.8,
F32B5.1, F32B5.3, F32B5.6, F32B6.4, F32D1.3, F32D1.7, F32D8.12, F32D8.13, F32D8.15, F32D8.2, F32D8.4, F32D8.8, F32E10.8, F32H2.6, F32H5.1, F32H5.3, F33A8.4, F33A8.7, F33C8.4, F33D11.1, F33D11.10, F33D11.7, F33D4.4, F33D4.6, F33E11.3,
F33E2.4, F33E2.6, F33E2.7, F33G12.3, F33H12.7, F33H2.2, F33H2.6, F34D10.3, F34D10.8, F34D6.1, F34H10.1, F34H10.3, F34H10.4, F35A5.1, F35A5.2, F35A5.5, F35B3.1, F35B3.7, F35C11.2, F35C11.5, F35C12.3, F35C5.1, F35C5.3, F35C8.5, F35C8.8,
F35D11.1, F35D11.4, F35D2.1, F35D2.2, F35E12.10, F35E12.2, F35E12.6, F35E2.5, F35E2.8, F35E8.1, F35E8.10, F35E8.13, F35E8.2, F35E8.6, F35E8.7, F35E8.9, F35F10.13, F35F10.4, F35F10.5, F35F10.6, F35F10.7, F35F11.2, F35F11.3, F35G2.1, F35G2.3,
F35H10.10, F35H10.5, F35H12.1, F35H12.5, F35H12.6, F35H12.7, F36A2.10, F36A2.14, F36A4.1, F36A4.2, F36A4.3, F36D1.10, F36D1.15, F36D1.5, F36D1.9, F36D3.1, F36D3.14, F36D3.4, F36D4.5, F36D4.7, F36F12.4, F36F2.1, F36F2.2, F36G9.3, F36G9.7,
F36H1.11, F36H1.12, F36H12.10, F36H12.13, F36H12.16, F36H12.17, F36H2.6, F36H5.13, F36H5.4, F36H5.8, F36H5.9, F36H9.1, F36H9.2, F36H9.4, F36H9.5, F36H9.7, F37A4.4, F37A4.5, F37B4.10, F37B4.14, F37C12.10, F37C12.14, F37C12.21, F37C4.4, F37C4.6,
F37D6.4, F37H8.2, F37H8.7, F38A1.6, F38A1.9, F38A6.4, F38A6.5, F38B2.6, F38B6.4, F38B7.3, F38C2.1, F38E1.11, F38E1.6, F38E11.9, F38G1.3, F38H4.4, F39B2.3, F39F10.2, F39F10.5, F39G3.3, F39H12.1, F40A3.6, F40C5.2, F40D4.12, F40E10.5,
F40E12.1, F40E12.2, F40E3.3, F40E3.5, F40F12.9, F40F8.11, F40F8.5, F40F9.10, F40G12.10, F40G12.11, F40G12.2, F40G12.4, F40G12.5, F40G12.9, F40G9.14, F40G9.19, F40G9.5, F40G9.6, F40G9.8, F40H3.6, F40H6.2, F40H6.5, F41B4.1, F41B4.3, F41C3.1,
F41C3.11, F41C6.4, F41C6.7, F41D9.2, F41E7.6, F41E7.9, F41F3.1, F41F3.3, F41G3.10, F41G3.2, F41G3.3, F41G4.4, F41G4.7, F41G4.8, F41H10.12, F41H10.4, F41H10.9, F41H8.2, F42A10.6, F42A10.7, F42A6.2, F42A6.5, F42A6.6, F42A8.1, F42A9.11,
F42A9.3, F42A9.7, F42A9.8, F42C5.5, F42C5.9, F42D1.4, F42E11.3, F42E8.1, F42F12.11, F42G10.1, F42G2.2, F42G4.5, F42G4.6, F42G8.8, F42H10.2, F42H11.1, F43B10.1, F43C11.1, F43C11.11, F43C11.2, F43C11.4, F43C11.5, F43C9.1, F43C9.2, F43E2.1,
F43E2.11, F43E2.9, F43G6.16, F43G6.17, F43G6.4, F43G6.7, F43G9.13, F44A2.3, F44A2.5, F44A6.3, F44A6.4, F44A6.5, F44D12.10, F44D12.19, F44D12.2, F44D12.6, F44E2.3, F44E2.4, F44E2.7, F44E5.1, F44E5.15, F44E5.4, F44E5.5, F44E7.5, F44E7.7,
F44F1.6, F44F4.3, F44G3.7, F44G4.1, F44G4.3, F44G4.6, F44G4.7, F45C12.9, F45D11.14, F45D11.15, F45D11.16, F45D3.2, F45D3.4, F45E1.1, F45E1.2, F45E1.4, F45E10.2, F45E12.5, F45E12.6, F45E4.18, F45E6.1, F45F2.9, F45G2.8, F45H10.5, F46A8.11,
F46A8.6, F46A9.1, F46B3.14, F46B3.15, F46B3.7, F46B3.8, F46B6.10, F46B6.4, F46C3.2, F46C3.6, F46C3.7, F46C5.6, F46C8.8, F46E10.2, F46F11.1, F46F11.7, F46F11.8, F46F2.4, F46F5.10, F46F5.12, F46F5.14, F46F5.16, F46F5.5, F46F5.8, F46G10.1,
F46G11.4, F46H5.2, F46H5.3, F46H5.7, F47B10.3, F47B10.4, F47B10.5, F47B3.2, F47B3.6, F47B3.7, F47B7.2, F47B7.3, F47B7.5, F47B8.1, F47B8.10, F47B8.13, F47B8.14, F47B8.3, F47B8.4, F47B8.8, F47C12.1, F47C12.11, F47C12.8, F47D12.9, F47E1.1,
F47E1.17, F47F2.1, F47F2.2, F47F2.3, F47G3.1, F47G3.4, F47G4.4, F47G9.4, F48A11.2, F48B9.3, F48B9.8, F48C1.6, F48C5.2, F48D6.4, F48E3.6, F48E3.9, F48E8.3, F48E8.8, F48F5.6, F48F7.3, F48F7.5, F48G7.4, F48G7.5, F48G7.7, F48G7.9,
F49A5.10, F49B2.3, F49B2.7, F49C12.1, F49C12.7, F49C12.9, F49C5.9, F49D11.11, F49D11.2, F49E10.4, F49E12.12, F49E12.8, F49E2.2, F49E2.5, F49F1.12, F49F1.14, F49F1.5, F49F1.7, F49F1.8, F49H6.12, F49H6.17, F52A8.3, F52B10.3, F52B11.2, F52B5.7,
F52C12.6, F52C6.14, F52C9.3, F52D1.2, F52D10.6, F52D2.12, F52D2.7, F52E1.14, F52E1.17, F52E1.5, F52E10.3, F52E10.4, F52E4.5, F52G3.5, F52H2.1, F52H2.3, F53A2.11, F53A2.3, F53A2.9, F53A3.1, F53A9.3, F53A9.6, F53A9.7, F53B1.2, F53B1.8,
F53B1.9, F53B2.8, F53B6.13, F53B6.4, F53B6.5, F53B6.7, F53B7.4, F53C11.1, F53C11.4, F53C3.11, F53C3.6, F53C3.7, F53E10.1, F53E10.5, F53E4.2, F53F10.1, F53F4.1, F53F4.11, F53F4.15, F53F4.7, F53F8.3, F53G12.4, F53G12.8, F53G12.9, F53G2.1,
F53G2.3, F53H1.3, F53H1.4, F53H2.3, F53H4.3, F54A3.5, F54A3.6, F54B11.8, F54B3.1, F54B8.1, F54B8.4, F54C8.1, F54C8.6, F54C8.7, F54C9.14, F54C9.3, F54C9.7, F54C9.9, F54D10.4, F54D10.7, F54D11.3, F54D12.1, F54D12.10, F54D12.2, F54D12.8,
F54D5.15, F54D5.17, F54D5.23, F54D5.5, F54D8.6, F54E2.4, F54E2.5, F54E4.2, F54E4.3, F54E7.6, F54F11.1, F54F12.1, F54F12.2, F54F2.6, F54F2.7, F54F7.10, F54F7.2, F54F7.6, F54H12.2, F54H12.4, F54H5.3, F55A11.11, F55A11.6, F55A3.2, F55A3.7,
F55B11.2, F55B11.4, F55C10.5, F55C12.4, F55C12.6, F55C5.10, F55C9.11, F55C9.14, F55C9.15, F55C9.6, F55D1.1, F55D12.1, F55D12.2, F55D12.5, F55D12.6, F55E10.2, F55E10.4, F55F1.2, F55F10.3, F55F8.2, F55F8.8, F55G1.1, F55G1.15, F55G1.7, F55G11.6,
F55G11.7, F55H2.7, F56A11.5, F56A11.7, F56A4.11, F56A4.5, F56A4.6, F56A8.5, F56A8.8, F56B6.6, F56C11.3, F56C3.3, F56C3.4, F56C3.5, F56C4.1, F56C9.3, F56C9.6, F56C9.8, F56D1.1, F56D2.2, F56D5.3, F56D5.5, F56D5.9, F56D6.12, F56D6.14,
F56D6.8, F56H1.10, F56H1.3, F56H6.1, F56H6.13, F56H9.2, F56H9.6, F57A10.2, F57A10.4, F57A8.1, F57A8.6, F57B1.6, F57B1.8, F57B1.9, F57B9.1, F57B9.3, F57C12.2, F57C12.6, F57C2.4, F57C9.4, F57E7.2, F57E7.4, F57G4.1, F57G9.3, F57G9.7,
F57H12.6, F58A3.3, F58A3.4, F58A4.1, F58A4.2, F58A4.6, F58A6.1, F58A6.2, F58A6.5, F58B3.4, F58B3.6, F58B4.2, F58B4.6, F58B4.7, F58D12.3, F58D2.4, F58D2.5, F58D5.6, F58D5.7, F58D5.9, F58E2.2, F58E2.4, F58E2.5, F58E6.4, F58E6.5,
F58E6.6, F58E6.8, F58F12.1, F58F12.2, F58F6.5, F58F6.6, F58F9.10, F58F9.11, F58F9.3, F58F9.6, F58F9.8, F58G1.9, F58G11.4, F58H1.2, F58H1.8, F58H10.1, F59A1.11, F59A1.12, F59A1.15, F59A2.2, F59A3.10, F59A3.12, F59A3.13, F59A3.7, F59A3.8,
F59A6.10, F59A6.11, F59A6.12, F59A6.3, F59A7.11, F59A7.2, F59A7.8, F59B1.2, F59B1.4, F59B1.6, F59B10.4, F59B10.6, F59B2.12, F59B2.3, F59B2.8, F59B2.9, F59C6.12, F59C6.16, F59C6.18, F59D12.5, F59E11.2, F59E11.5, F59E11.6, F59E12.1, F59F3.6,
F59F5.3, F59F5.4, F59F5.5, F59F5.7, F59G1.4, F59H6.2, F59H6.3, faah-2, faah-3, faah-4, faah-6, fah-1, fahd-1, famh-136, far-1, far-2, far-3, far-5, far-6, far-7, fars-3, fasn-1, fat-2, fat-3, fat-4,
fat-6, fax-1, fbf-1, fbf-2, fbxa-10, fbxa-100, fbxa-103, fbxa-11, fbxa-111, fbxa-114, fbxa-116, fbxa-120, fbxa-127, fbxa-128, fbxa-134, fbxa-137, fbxa-138, fbxa-141, fbxa-143, fbxa-145, fbxa-151, fbxa-154, fbxa-158, fbxa-160, fbxa-161,
fbxa-162, fbxa-163, fbxa-164, fbxa-165, fbxa-167, fbxa-169, fbxa-170, fbxa-182, fbxa-183, fbxa-184, fbxa-185, fbxa-19, fbxa-190, fbxa-196, fbxa-199, fbxa-200, fbxa-208, fbxa-210, fbxa-218, fbxa-219, fbxa-22, fbxa-221, fbxa-224, fbxa-23, fbxa-3,
fbxa-30, fbxa-35, fbxa-36, fbxa-43, fbxa-48, fbxa-51, fbxa-52, fbxa-57, fbxa-58, fbxa-59, fbxa-6, fbxa-60, fbxa-62, fbxa-64, fbxa-65, fbxa-67, fbxa-69, fbxa-71, fbxa-78, fbxa-80, fbxa-81, fbxa-86, fbxa-90, fbxa-91, fbxa-92,
fbxa-94, fbxa-95, fbxb-1, fbxb-100, fbxb-101, fbxb-102, fbxb-103, fbxb-104, fbxb-105, fbxb-107, fbxb-108, fbxb-11, fbxb-112, fbxb-115, fbxb-117, fbxb-13, fbxb-15, fbxb-16, fbxb-17, fbxb-18, fbxb-19, fbxb-2, fbxb-20, fbxb-21, fbxb-26,
fbxb-28, fbxb-29, fbxb-31, fbxb-33, fbxb-34, fbxb-35, fbxb-36, fbxb-37, fbxb-38, fbxb-39, fbxb-41, fbxb-42, fbxb-43, fbxb-44, fbxb-47, fbxb-48, fbxb-49, fbxb-5, fbxb-51, fbxb-55, fbxb-57, fbxb-58, fbxb-59, fbxb-6, fbxb-61,
fbxb-63, fbxb-64, fbxb-65, fbxb-66, fbxb-69, fbxb-7, fbxb-70, fbxb-71, fbxb-72, fbxb-77, fbxb-8, fbxb-80, fbxb-82, fbxb-85, fbxb-88, fbxb-9, fbxb-90, fbxb-91, fbxb-95, fbxb-96, fbxb-97, fbxb-99, fbxc-10, fbxc-11, fbxc-12,
fbxc-14, fbxc-15, fbxc-16, fbxc-17, fbxc-18, fbxc-20, fbxc-21, fbxc-25, fbxc-26, fbxc-27, fbxc-28, fbxc-29, fbxc-31, fbxc-34, fbxc-36, fbxc-39, fbxc-42, fbxc-47, fbxc-48, fbxc-50, fbxc-51, fbxc-52, fbxc-53, fbxc-58, fbxc-7,
fbxc-8, fbxc-9, fbxl-1, fbxl-2, fbxl-3, fbxl-4, fcho-1, fcp-1, fdgt-2, fdr-1, feh-1, fem-1, fem-2, fhip-1, fhod-1, fig-1, figl-1, fil-1, fil-2, fip-4, fip-5, fip-6, fipr-1, fipr-10, fipr-11,
fipr-12, fipr-13, fipr-15, fipr-16, fipr-18, fipr-19, fipr-2, fipr-20, fipr-21, fipr-22, fipr-26, fipr-28, fipr-4, fipr-5, fipr-6, fipr-7, fipr-9, fkb-2, fkb-3, fkb-4, fkb-5, fkb-8, fkh-10, fkh-2, fkh-3,
fkh-4, fkh-7, flad-1, flap-1, flcn-1, fld-1, flh-1, flh-2, flh-3, fli-1, fln-1, fln-2, flor-1, flp-1, flp-12, flp-13, flp-14, flp-15, flp-16, flp-17, flp-2, flp-20, flp-21, flp-22, flp-23,
flp-25, flp-27, flp-28, flp-32, flp-33, flp-4, flp-5, flr-1, flr-4, fmi-1, fmil-1, fmo-2, fmo-4, fmo-5, fog-2, folr-1, folt-2, folt-3, fos-1, fox-1, fozi-1, fpn-1.3, frg-1, frh-1, frk-1,
frm-1, frm-2, frm-3, frm-4, frm-7, frpr-13, frpr-16, frpr-17, frpr-18, frpr-2, frpr-3, frpr-6, frpr-7, fshr-1, fsn-1, ftr-1, fubl-1, fum-1, fut-1, fut-2, fut-3, fut-4, fut-8, fzo-1, fzr-1,
fzy-1, gad-1, gadr-1, gadr-2, gadr-4, gadr-6, gakh-1, gale-1, gap-1, gap-2, gar-1, gars-1, gas-1, gba-3, gbb-2, gbf-1, gcc-1, gck-1, gck-2, gck-4, gcl-1, gclm-1, gcn-1, gcna-1, gcp-2.3,
gcs-1, gcsh-2, gcst-1, gcy-11, gcy-12, gcy-13, gcy-14, gcy-15, gcy-2, gcy-22, gcy-23, gcy-29, gcy-31, gcy-33, gcy-6, gcy-7, gcy-9, gda-1, gdh-1, gegf-1, gei-1, gei-13, gei-3, gem-1, gem-4,
ges-1, gex-2, gex-3, gex-4, gfi-3, gfrl-1, ghi-1, git-1, gla-3, glam-1, glam-2, glam-4, glam-5, glb-10, glb-11, glb-12, glb-13, glb-19, glb-20, glb-21, glb-22, glb-23, glb-24, glb-26, glb-27,
glb-34, glb-4, glb-5, glc-1, glc-2, glc-4, glct-5, gld-2, gld-3, gld-4, gldc-1, gldi-10, gldi-8, glf-1, gln-1, gln-2, gln-3, gln-5, gln-6, glna-1, glna-2, glo-1, glod-4, glr-1, glr-2,
glr-3, glr-4, glr-7, glr-9, glrx-22, glrx-3, glrx-5, glt-3, glt-7, gly-1, gly-10, gly-12, gly-14, gly-15, gly-16, gly-17, gly-18, gly-2, gly-20, gly-4, gly-7, gmap-1, gmeb-2, gnrr-1, gnrr-2,
gnrr-3, gnrr-4, gnrr-6, gnrr-7, gob-1, gogo-1, golg-4, gon-14, gop-1, gop-2, gos-28, got-1.1, got-2.2, gpa-1, gpa-11, gpa-12, gpa-18, gpa-2, gpa-6, gpa-7, gpa-9, gpaa-1, gpc-1, gpch-1, gpcp-1,
gpd-2, gpd-3, gpdh-1, gpdh-2, gphr-1, gphr-2, gpi-1, gpla-1, gpn-1, gpr-1, gpx-3, gpx-4, gpx-5, gras-1, grd-10, grd-11, grd-14, grd-15, grd-2, grd-5, grd-8, grd-9, grdn-1, grif-1, grk-2,
grl-1, grl-10, grl-11, grl-17, grl-19, grl-23, grl-25, grl-27, grl-28, grl-29, grl-30, grl-4, grl-6, grl-8, grl-9, grld-1, gro-1, grp-1, gsa-1, gskl-1, gskl-2, gsp-1, gsr-1, gst-11, gst-13,
gst-14, gst-16, gst-17, gst-2, gst-20, gst-22, gst-23, gst-27, gst-28, gst-3, gst-30, gst-32, gst-35, gst-36, gst-37, gst-38, gst-39, gst-4, gst-41, gst-43, gst-44, gst-5, gst-8, gstk-2, gsto-2,
gta-1, gtf-2A2, gtf-2E1, gtf-2E2, gtf-2F2, gtf-2H1, gtf-2H2C, gtl-1, gtnt-1, gtnt-11, gtnt-13, gtnt-19, gtnt-2, gtnt-21, gtnt-29, gtnt-41, gtnt-44, gtnt-45, gtnt-46, gtnt-47, gtnt-48, gtnt-5, gtnt-50, gtnt-54, gtr-1,
gur-3, gur-4, gyf-1, gyg-1, H01G02.4, H01M10.1, H02F09.2, H02F09.3, H03A11.2, H03E18.2, H03G16.5, H03G16.6, H04J21.1, H04M03.11, H06H21.11, H06H21.36, H06I04.5, H08J11.2, H10D12.2, H10D18.1, H10D18.5, H10D18.6, H10E21.1, H11E01.3, H12D21.10,
H12D21.3, H12D21.6, H12D21.9, H12I13.1, H12I13.3, H12I19.115, H12I19.116, H13N06.2, H13N06.7, H14A12.3, H14E04.4, H17B01.2, H20E11.1, H20J04.6, H20J04.9, H21P03.10, H23L24.1, H23N18.5, H23N18.6, H24K24.2, H25K10.2, H25K10.4, H25P06.5, H27M09.5, H29C22.1,
H31B20.1, H32K16.2, H35B03.2, H35N09.1, H35N09.2, H37A05.2, H37A05.4, H38K22.4, H39E23.2, H39E23.3, H40L08.2, H41C03.1, H41C03.2, H43I07.1, haao-1, hach-1, hadb-1, haf-1, haf-2, haf-3, haf-8, hal-2, hal-3, ham-1, haps-1,
har-1, hars-1, hasp-1, hasp-2, hbl-1, hbs-1, hcf-1, hcp-3, hcp-4, hcp-6, hda-1, hda-10, hda-2, hdl-1, heh-1, hel-1, helq-1, henn-1, her-1, herc-1, heri-1, hex-2, hex-3, hex-5, hgap-2,
hgo-1, hhat-2, hif-1, hil-1, hil-4, hil-6, hil-7, him-1, him-10, him-14, him-18, him-4, him-6, him-8, hint-3, his-1, his-10, his-11, his-12, his-13, his-14, his-15, his-16, his-17, his-18,
his-19, his-2, his-20, his-21, his-22, his-24, his-25, his-26, his-27, his-28, his-3, his-31, his-32, his-34, his-37, his-38, his-4, his-40, his-42, his-43, his-44, his-45, his-46, his-48, his-49,
his-5, his-50, his-51, his-52, his-53, his-54, his-55, his-56, his-59, his-6, his-60, his-63, his-64, his-69, his-7, his-71, his-72, his-8, his-9, hlb-1, hlh-1, hlh-10, hlh-11, hlh-12, hlh-13,
hlh-14, hlh-15, hlh-16, hlh-19, hlh-2, hlh-31, hlh-33, hlh-6, hlh-8, hmbx-1, hmg-1.1, hmg-1.2, hmg-11, hmg-4, hmg-5, hmgs-1, hmit-1.3, hnd-1, hog-1, homt-1, hop-1, hot-1, hot-2, hot-4, hot-5,
hot-8, hpa-1, hphd-1, hpk-1, hpo-11, hpo-12, hpo-13, hpo-15, hpo-2, hpo-27, hpo-28, hpo-30, hpo-32, hpo-33, hpo-35, hpo-36, hpo-37, hpo-39, hpo-6, hpo-7, hpr-17, hpx-2, hrde-2, hrde-4, hrg-1,
hrg-14, hrg-6, hrg-9, hrpa-1, hrpa-2, hrpf-2, hrpk-1, hrpu-1, hsb-1, hsd-1, hsf-1, hsp-12.2, hsp-12.3, hsp-16.2, hsp-16.20, hsp-16.21, hsp-16.41, hsp-17, hsp-6, hsp-70, hsp-75, hsp-90, hst-3.2, hst-6, htp-3,
htrl-1, hum-10, hum-2, hum-4, hxk-1, hxk-2, hyl-1, hyl-2, hzl-1, iars-2, icl-1, icln-1, ida-1, idh-1, idhb-1, idhg-1, idhg-2, idpa-3, idpb-1, idpb-3, idpb-5, idpc-1, idpp-1, idpp-13, idpp-15,
idpp-16, idpp-5, idpp-6, idpp-7, idpp-8, idpp-9, ifa-3, ifas-2, ifas-3, ifb-1, ifb-2, ifc-1, ifc-2, ifd-2, ife-1, ife-2, ife-5, ifet-1, iff-1, iff-2, ifg-1, ifo-1, ifp-1, ift-20, ift-43,
ift-81, ifta-1, ify-1, igcm-1, igcm-3, igdb-1, igdb-2, igeg-2, iglr-1, iglr-2, ikb-1, ilc-17.1, ilcr-2, ile-1, ilkp-1, ilys-2, ilys-3, ilys-5, ilys-6, ima-1, imb-1, imb-2, imb-3, immt-1, imp-2,
imp-3, ina-1, inft-2, inpp-1, inpp-4B, ins-13, ins-17, ins-2, ins-22, ins-23, ins-27, ins-29, ins-33, ins-36, ins-39, ins-5, ins-6, ins-7, ins-8, insc-1, inso-1, ints-11, ints-13, ints-5, ints-7,
ints-9, inx-12, inx-13, inx-18, inx-19, inx-2, inx-20, inx-21, inx-3, inx-7, inx-8, inx-9, ipla-2, ipla-3, ipla-4, ipla-7, ipp-5, ippk-1, ire-1, irg-1, irg-2, irk-2, irld-12, irld-13, irld-14,
irld-15, irld-17, irld-19, irld-21, irld-24, irld-27, irld-28, irld-29, irld-30, irld-35, irld-38, irld-39, irld-40, irld-41, irld-43, irld-45, irld-46, irld-5, irld-50, irld-51, irld-53, irld-58, irld-59, irld-6, irld-61,
irld-64, irld-66, irld-67, irld-7, irld-9, iscu-1, isp-1, istr-1, isy-1, itm-2, itr-1, itx-1, ivns-1, ivph-3, jbts-14, JC8.16, JC8.4, jip-1, jkk-1, jmjc-1, jmjd-2, jmjd-3.1, jmjd-3.3, jmjd-4, jnk-1,
jph-1, jud-4, jun-1, K01A11.1, K01A11.3, K01A12.3, K01A2.10, K01A2.12, K01A2.9, K01A6.7, K01B6.3, K01C8.2, K01D12.1, K01D12.10, K01D12.15, K01D12.5, K01D12.8, K01F9.2, K01G5.10, K02A2.5, K02A6.3, K02B12.2, K02C4.2, K02D10.4, K02E10.5,
K02E11.11, K02E11.3, K02E11.4, K02E11.5, K02E11.6, K02E2.11, K02E2.7, K02E2.8, K02E7.1, K02E7.11, K02E7.4, K02E7.6, K02F2.5, K02F3.2, K02F6.3, K02F6.5, K02F6.6, K02G10.5, K02H11.9, K03A1.4, K03A11.1, K03A11.6, K03B4.1, K03B4.6, K03B8.11,
K03B8.14, K03B8.6, K03C7.3, K03D3.14, K03D3.2, K03D3.5, K03D7.8, K03H1.11, K03H1.9, K03H6.1, K04A8.10, K04A8.3, K04B12.2, K04C1.3, K04C1.5, K04C2.2, K04C2.3, K04C2.7, K04D7.6, K04F1.1, K04F10.1, K04F10.2, K04G11.1, K04G2.10, K04G2.12,
K04G2.4, K04G2.9, K04H4.5, K04H8.2, K05B2.2, K05B2.4, K05C4.3, K05D4.9, K05F1.1, K05F1.10, K05F1.6, K05F1.9, K05F6.14, K05F6.8, K06A1.2, K06A5.2, K06A5.3, K06B9.2, K06B9.4, K06H7.1, K06H7.2, K06H7.7, K07A1.13, K07A1.17, K07A12.1,
K07B1.4, K07B1.7, K07C11.7, K07C11.8, K07C5.13, K07C5.2, K07C5.3, K07D4.5, K07D4.6, K07E3.2, K07E3.9, K07E8.1, K07E8.6, K07F5.16, K07G5.4, K07G5.5, K07H8.5, K07H8.8, K08B12.3, K08B4.5, K08B4.7, K08B5.1, K08B5.2, K08C7.1, K08C7.4,
K08C7.6, K08C7.7, K08C9.6, K08C9.7, K08D10.14, K08D10.5, K08D10.9, K08D12.3, K08D12.8, K08D8.10, K08D8.4, K08D8.9, K08D9.4, K08D9.5, K08E4.2, K08E4.3, K08E4.8, K08E7.4, K08E7.6, K08F8.7, K08F9.3, K08H10.10, K08H2.10, K08H2.2, K08H2.4,
K08H2.5, K08H2.7, K09A11.1, K09B11.4, K09B11.5, K09C4.1, K09C4.10, K09C4.2, K09C4.6, K09C4.7, K09C4.9, K09C6.10, K09C6.2, K09C6.3, K09C6.7, K09C6.9, K09C8.7, K09C8.8, K09C8.9, K09D9.1, K09D9.11, K09D9.12, K09D9.3, K09E2.1, K09E2.2,
K09E2.3, K09E4.1, K09E9.1, K09E9.3, K09E9.7, K09F5.1, K09F6.10, K09F6.3, K09F6.5, K09F6.6, K09F6.9, K09H11.10, K09H11.11, K09H11.5, K09H11.9, K09H9.5, K09H9.8, K10B2.4, K10B4.3, K10C2.2, K10C2.6, K10C2.8, K10C3.4, K10C9.9, K10D11.3,
K10D11.4, K10D11.5, K10D11.7, K10D2.8, K10F12.7, K10G4.10, K10G4.5, K10G6.9, K10G9.2, K10H10.12, K10H10.13, K10H10.5, K10H10.6, K10H10.7, K11C4.1, K11D12.11, K11D12.13, K11D12.6, K11E4.1, K11E8.7, K11G9.5, K11H12.10, K11H12.11, K11H12.3, K11H12.4,
K11H12.5, K11H12.6, K11H12.7, K11H12.9, K12B6.4, K12C11.5, K12C11.7, K12D12.4, K12H4.5, K12H4.6, K12H6.10, K12H6.6, K12H6.9, kal-1, kap-1, kat-1, kbp-2, kbp-4, kbrl-1, kcc-1, kcc-2, kcmf-1, kcnl-1, kcnl-2, kel-1,
kel-10, kin-10, kin-16, kin-19, kin-2, kin-21, kin-26, kin-3, kin-32, kin-4, kin-5, kin-9, klc-1, kle-2, klf-1, klf-2, klo-1, klo-2, klp-10, klp-12, klp-18, klp-19, klp-7, klu-2, knl-1,
kola-2, kola-3, kpc-1, kqt-1, kqt-2, kreg-1, kri-1, kup-1, kvs-1, kvs-2, kvs-3, kvs-5, kynu-1, laat-1, lact-2, lact-3, lact-6, lact-7, lact-8, lact-9, lag-2, lagr-1, lam-2, lam-3, lap-2,
larp-1, larp-5, lars-2, lat-1, latd-1, lbp-2, lbp-3, lbp-4, ldb-1, ldh-1, lec-1, lec-10, lec-5, lec-6, lelo-1, lelo-2, lelo-3, lelo-4, lem-3, leo-1, let-19, let-2, let-23, let-383, let-413,
let-49, let-502, let-522, let-526, let-607, let-611, let-653, let-711, let-716, let-767, let-92, let-99, letm-1, lev-1, lev-11, lev-8, lev-9, lfi-1, lgc-1, lgc-12, lgc-13, lgc-16, lgc-17, lgc-18, lgc-20,
lgc-23, lgc-25, lgc-26, lgc-27, lgc-29, lgc-31, lgc-35, lgc-36, lgc-40, lgc-44, lgc-47, lgc-48, lgc-5, lgc-50, lgc-51, lgc-53, lgc-54, lgc-55, lgc-56, lgc-57, lgc-6, lgg-2, lgl-1, lgmn-1, lhfp-4,
lhgd-1, lid-1, lido-16, lido-3, lido-4, lido-6, lido-7, lido-9, lig-4, lim-4, lim-8, lin-12, lin-13, lin-14, lin-15A, lin-18, lin-2, lin-23, lin-28, lin-29, lin-3, lin-31, lin-33, lin-35, lin-36,
lin-39, lin-40, lin-42, lin-44, lin-45, lin-46, lin-48, lin-5, lin-52, lin-61, lin-65, lin-9, linc-121, lip-1, lipl-2, lipl-3, lipl-4, lipl-7, lipl-8, lips-10, lips-11, lips-12, lips-13, lips-14, lips-17,
lips-5, lips-8, lips-9, lir-2, lir-3, lit-1, lmbr-1, lmd-2, lmn-1, lmp-1, lmtr-3, lnp-1, lntl-1, lon-2, lonp-1, lov-1, lpd-3, lpd-5, lpd-6, lpd-7, lpd-8, lpd-9, lpin-1, lpl-1, lpr-1
